Organism: Drosophila melanogaster
Source: Alliance of Genome Resources disease annotations
Further genes annotated only to more specific terms: 1804
Evidence codes: IEA electronic annotation

Associated genes (13):
- Hs2st (Heparan sulfate 2-O-sulfotransferase): implicated via orthology, IEA based on HS2ST1 (Hsa)
- Apc (APC-like): implicated via orthology, IEA based on Apc (Rno)
- Dr (Drop): implicated via orthology, IEA based on MSX2 (Hsa)
- Trpm (Transient receptor potential cation channel, subfamily M): implicated via orthology, IEA based on TRPM3 (Hsa)
- tkv (thickveins): implicated via orthology, IEA based on BMPR1B (Hsa)
- nau (nautilus): implicated via orthology, IEA based on hlh-1 (Cel)
- p53 (p53): implicated via orthology, IEA based on TP63 (Hsa)
- byn (brachyenteron): implicated via orthology, IEA based on TBXT (Hsa)
- Apc2 (Adenomatous polyposis coli 2): implicated via orthology, IEA based on Apc (Rno)
- Atg18a (Autophagy-related 18a): implicated via orthology, IEA based on WIPI2 (Hsa)
- Su(z)12 (Su(z)12): implicated via orthology, IEA based on SUZ12 (Hsa)
- dpp (decapentaplegic): marker via orthology, IEA based on Bmp4 (Rno)
- Cpr (Cytochrome P450 reductase): implicated via orthology, IEA based on POR (Hsa)

Disease: musculoskeletal system disease
A disease of anatomical entity that occurs in the muscular and/or skeletal system.
Identifier: DOID:17
Synonyms: musculoskeletal disease; musculoskeletal diseases; orthopedic disorder; orthopedic disorders
Parent terms: is a disease of anatomical entity
Child terms with annotated genes: autoimmune disease of musculoskeletal system (295); musculoskeletal system cancer (257); muscular disease (556); bone disease (940); cartilage disease (188); neuromuscular disease (732); connective tissue disease (1152); Jaw Diseases (102); Foot Deformities (35); Musculoskeletal Abnormalities (555); Hand Deformities (38)
